Relations of Homo sapiens TAF4B in curated interaction databases, through Pathway Commons

TAF4B interacts with AFG1L (BIND) [PMID 15601843]; AKAP12 (BIND) [PMID 15601843]; ALDH8A1 (BIND) [PMID 15601843]; BACH1 (IntAct/BioGRID) [PMID 26496610]; BRD2 (BIND/BioGRID) [PMID 15601843, 31753913]; BRD3 (BioGRID) [PMID 31753913]; CAGE1 (BIND) [PMID 15601843]; CCN2 (BIND) [PMID 15601843]; CDKN1A (BIND) [PMID 15601843]; CGAS (BIND) [PMID 15601843]; CITED2 (BIND) [PMID 15601843]; CNR1 (BIND) [PMID 15601843]; CUL9 (BioGRID) [PMID 31343991]; EEF1A1 (BIND) [PMID 15601843]; EZR (BIND) [PMID 15601843]; FOXO3 (BIND) [PMID 15601843]; FOXP4 (BIND) [PMID 15601843]; GJA1 (BIND) [PMID 15601843]; GTF2A1 (BIND/BioGRID) [PMID 15601843]; H2AC6 (BIND) [PMID 15601843]; H2BC11 (BIND) [PMID 15601843]; H2BC13 (BIND) [PMID 15601843]; H3-4 (BioGRID) [PMID 17884155, 20850016]; HLA-A (BIND) [PMID 15601843]; ILKAP (IntAct/BioGRID) [PMID 28330616].
TAF4B interacts with ITPR3 (BIND) [PMID 15601843]; KPNB1 (IntAct/BioGRID) [PMID 26496610]; LAMA4 (BIND) [PMID 15601843]; MAP3K7 (BIND) [PMID 15601843]; MDFI (BIND) [PMID 15601843]; ME1 (BIND) [PMID 15601843]; MED26 (IntAct/BioGRID) [PMID 21729782]; MTO1 (BIND) [PMID 15601843]; OSTM1 (BIND) [PMID 15601843]; PDE10A (BIND) [PMID 15601843]; PRICKLE4 (BIND) [PMID 15601843]; PRNP (BioGRID) [PMID 36543142]; PRPS2 (BioGRID) [PMID 33961781]; RELA (BioGRID/HPRD) [PMID 9724652]; RIOK1 (BIND) [PMID 15601843]; RNGTT (BIND) [PMID 15601843]; RPL39 (BIND) [PMID 15601843]; SEC63 (BIND) [PMID 15601843]; SGK1 (BIND) [PMID 15601843]; SNX3 (BIND) [PMID 15601843]; SPATA25 (BioGRID) [PMID 33961781]; TAF1 (BIND/BioGRID) [PMID 15601843, 29111974, 31753913]; TAF11 (BioGRID) [PMID 29111974]; TAF12 (BIND/BioGRID) [PMID 15601843, 33961781]; TAF7 (BioGRID) [PMID 29111974].
TAF4B interacts with TAF7L (IntAct/BioGRID) [PMID 28514442, 33961781]; TAF8 (IntAct/BioGRID) [PMID 26186194, 28514442, 33961781]; TBP (BioGRID) [PMID 8858156, 35271311]; TFEB (BIND) [PMID 15601843]; TNF (BIND) [PMID 15601843]; TNFAIP3 (BIND) [PMID 15601843]; TRERF1 (BIND) [PMID 15601843]; ULBP3 (BIND) [PMID 15601843]; VIRMA (BioGRID) [PMID 29507755]; WRNIP1 (BIND) [PMID 15601843].
TAF4B is in a complex with TAF1 (IntAct/CORUM) [PMID 8858156, 9695952, 12237304, 14681455, 16531235, 19308322 and 5 more]; TAF10 (IntAct/CORUM) [PMID 8858156, 9695952, 12237304, 14681455, 16531235, 19308322 and 5 more]; TAF11 (IntAct/CORUM) [PMID 8858156, 9695952, 12237304, 14681455, 16531235, 19308322 and 5 more]; TAF12 (IntAct/CORUM) [PMID 8858156, 9695952, 12237304, 14681455, 16531235, 19308322 and 5 more]; TAF13 (IntAct/CORUM) [PMID 8858156, 9695952, 12237304, 14681455, 16531235, 19308322 and 5 more]; TAF2 (IntAct) [PMID 9695952, 12237304, 14681455, 16531235, 19308322, 23292512 and 4 more]; TAF3 (IntAct) [PMID 9695952, 12237304, 14681455, 16531235, 19308322, 23292512 and 4 more]; TAF4 (CORUM) [PMID 8858156]; TAF5 (IntAct/CORUM) [PMID 8858156, 9695952, 12237304, 14681455, 16531235, 19308322 and 5 more]; TAF6 (IntAct/CORUM) [PMID 8858156, 9695952, 12237304, 14681455, 16531235, 19308322 and 5 more]; TAF7 (IntAct/CORUM) [PMID 8858156, 9695952, 12237304, 14681455, 16531235, 19308322 and 5 more]; TAF8 (IntAct) [PMID 9695952, 12237304, 14681455, 16531235, 19308322, 23292512 and 4 more]; TAF9 (IntAct/CORUM) [PMID 8858156, 9695952, 12237304, 14681455, 16531235, 19308322 and 5 more]; TBP (IntAct/CORUM) [PMID 8858156, 9695952, 12237304, 14681455, 16531235, 19308322 and 5 more].